# skeletal muscle satellite cell differentiation (GO:0014816)

Organism: Rattus norvegicus
Source: miEAA, GO Annotations indirect mature

microRNAs (2):
rno-miR-145-5p, rno-miR-31a-5p
